GO term: septin complex
Species: Caenorhabditis elegans
Database: Gene Ontology annotations
Description: A protein complex containing septins. Typically, these complexes contain multiple septins and are oligomeric.
Identifier: GO:0031105
Parent terms: is a protein-containing complex; part of cell cortex; part of septin cytoskeleton
Aspect: cellular component
Evidence codes: IBA biological aspect of ancestor; IEA electronic annotation

Genes annotated directly (3):
- C18B2.5 (G domain-containing protein): part of, IBA
- unc-61 (Septin;Septin-type G domain-containing protein): part of, IBA; IEA
- unc-59 (Septin): part of, IBA; IEA
